Gene set: surface antigenicity variant WBPhenotype:0001687
Species: Caenorhabditis elegans
Database: WormEnrichr library Phenotypes WormBase 2018
Set type: genes associated with a phenotype

Genes (12):
daf-1, daf-7, daf-8, F59G1.10, F59G1.12, F59G1.13, F59G1.4, lin-4, mlt-10, srf-10, srf-2, srf-3
